# ML044 Analog

Organism: Homo sapiens
Source: Probes & Drugs

Targets (7):
- ALDH1A1 (aldehyde dehydrogenase 1 family member A1): biochemical pActivity 5.4
- GFER (growth factor, augmenter of liver regeneration): biochemical pActivity 5.46
- HSD17B10 (hydroxysteroid 17-beta dehydrogenase 10): biochemical pActivity 4.9
- HTT (huntingtin): biochemical pActivity 5.05
- LMNA (lamin A/C): biochemical pActivity 4.9
- MAPK1 (mitogen-activated protein kinase 1): biochemical pActivity 5.5
- MAPT (microtubule associated protein tau): biochemical pActivity 5.0
